# SP1_K562_hg19_2

Organism: Homo sapiens
Source: Harmonizome dataset ENCODE Transcription Factor Binding Site Profiles
Set type: transcription factor binding site profile
Association: gene-transcription factor binding site profile associations by binding of transcription factor near transcription start site of gene in cell line
Measurement: transcription factor DNA-binding by ChIP-seq

Genes (3001):
AAGAB, AAMDC, AAMP, AARS1, ABCA11P, ABCA7, ABCB10, ABCB8, ABHD11, ABHD17B, ABHD2, ABHD8, ABL1, ABTB2, ACADM, ACAP2, ACAT2, ACBD5, ACER2, ACLY, ACOT13, ACOT4, ACOT7, ACOT8, ACOX1,
ACTB, ACTL6A, ACTMAP, ACTN1, ACTN3, ACTR1A, ACTR1B, ACTR3, ACVR1, ACVR2A, ACYP1, ADAD2, ADAM8, ADAM9, ADAMTS3, ADAT2, ADD1, ADGRF3, ADGRL1, ADPGK, ADRM1, ADSS2, AEN, AFF4, AFG3L2,
AFMID, AGFG2, AGPAT1, AGPAT5, AHCYL2, AIFM1, AIM2, AIMP2, AIRIM, AK2, AKAP13, AKAP17A, AKAP8, AKAP8L, AKIRIN1, AKR1E2, AKTIP, ALAD, ALDH6A1, ALDOC, ALG10, ALG10B, ALG11, ALG12, ALKBH5,
ALKBH6, ALKBH7, AMD1, AMER1, AMIGO3, AMOT, AMOTL1, ANAPC13, ANAPC5, ANKHD1, ANKHD1-EIF4EBP3, ANKMY2, ANKRD10, ANKRD11, ANKRD12, ANKRD13A, ANKRD16, ANKRD27, ANKRD39, ANKRD54, ANKZF1, ANLN, ANO10, ANP32A, ANP32E,
AP2A1, AP3B1, AP3D1, AP3M2, AP3S1, AP4B1, AP4M1, APBB2, APOBEC3D, APOBEC3F, APOBEC3G, APOLD1, APOM, APRT, ARAF, ARF1, ARFGAP2, ARHGAP1, ARHGAP11A, ARHGAP11B, ARHGAP19, ARHGAP19-SLIT1, ARHGAP21, ARHGAP33, ARHGDIG,
ARHGEF10, ARID1A, ARID2, ARID3A, ARID4A, ARID4B, ARID5A, ARL15, ARL16, ARL17A, ARL2BP, ARL4A, ARL6IP1, ARL6IP6, ARMC1, ARMC10, ARMH1, ARRDC3, ARRDC4, ARV1, ARVCF, ARX, ASAH1, ASB16-AS1, ASF1A,
ASF1B, ASL, ASNS, ASPM, ASPSCR1, ATAD3A, ATAD3B, ATF2, ATF4, ATF6B, ATF7, ATF7IP2, ATG12, ATG2A, ATG4D, ATG9A, ATL2, ATL3, ATN1, ATP1A1, ATP5F1B, ATP5F1E, ATP5IF1, ATP5MC1, ATP5MF,
ATP5MF-PTCD1, ATP5PD, ATP6AP1, ATP6AP2, ATP6V0A2, ATP6V1A, ATP6V1G2, ATP7B, ATP9B, ATPAF2, ATR, ATRIP, ATXN1L, ATXN2L, ATXN7L2, AURKAIP1, AVPI1, AZIN1, BABAM1, BACC1, BAG1, BAGE, BAGE2, BAGE3, BAGE4,
BAGE5, BAHD1, BAIAP2, BAZ1B, BAZ2B, BBLN, BBS10, BBS12, BBX, BCAS3, BCAT2, BCL10, BCL2L1, BCL6, BHLHE40, BICD2, BICRA, BIVM, BLM, BLOC1S3, BLVRB, BMAL1, BMP8B, BOLA2, BOLA2B,
BORA, BPGM, BPNT1, BRAT1, BRD3OS, BRIP1, BRPF1, BRPF3, BRWD1, BRWD1-AS1, BSDC1, BTBD19, BTD, BUB1, BUB3, BUD23, BYSL, BZW1, BZW2, C11orf68, C12orf57, C16orf95, C19orf25, C19orf44, C19orf48P,
C19orf73, C1orf174, C1orf35, C1QTNF6, C21orf58, C21orf91, C22orf39, C2orf42, C2orf76, C5AR2, C5orf22, C6orf62, C8orf82, C9orf163, C9orf43, C9orf78, C9orf85, CA5B, CABIN1, CABLES2, CACNA1G, CACTIN, CACUL1, CADM1, CALCOCO2,
CALM2, CALM3, CALN1, CALR, CALR3, CALU, CAMKK1, CAMTA1, CAND1, CANX, CAPS2, CARD19, CARF, CARHSP1, CARM1, CARNMT1, CASKIN2, CASP3, CASP8AP2, CASP9, CASZ1, CAT, CATSPER2P1, CATSPERG, CBLB,
CBX1, CBX3, CBX5, CBX8, CCDC102A, CCDC12, CCDC146, CCDC148, CCDC159, CCDC25, CCDC61, CCDC66, CCDC8, CCDC82, CCDC85C, CCDC9, CCM2, CCNB1, CCNB2, CCND3, CCNF, CCNG1, CCNG2, CCNI, CCNJ,
CCNK, CCNL1, CCNL2, CCNT2, CCNYL1, CCT3, CCT6A, CCT6A2P, CCT7, CCZ1, CCZ1B, CD46, CD55, CD82, CDC23, CDC25C, CDC45, CDCA2, CDCA3, CDCA7, CDCA8, CDH15, CDIPT, CDK1, CDK12,
CDK19, CDK2, CDK2AP2, CDK5R2, CDK5RAP3, CDK8, CDKL5, CDKN2D, CDKN3, CDON, CDR2, CDS2, CEBPG, CENPA, CENPF, CENPM, CENPN, CENPO, CENPP, CENPT, CENPU, CENPW, CEP131, CEP152, CEP164,
CEP192, CEP41, CEP44, CEP57, CEP63, CEP68, CEP70, CEP85, CEP85L, CEP89, CEP95, CERCAM, CETN2, CETN3, CETN4P, CFAP184, CFAP20, CFAP221, CFAP410, CFAP43, CHAF1A, CHAF1B, CHCHD10, CHCHD2, CHCHD6,
CHCHD7, CHD6, CHD8, CHEK2, CHFR, CHKB, CHKB-CPT1B, CHLSN, CHMP1B, CHMP5, CHP1, CHPF, CHTF18, CHTOP, CIAO2A, CIB1, CIRBP, CIRBP-AS1, CISD1, CISH, CITED1, CITED2, CITED4, CKAP2, CKAP2L,
CKAP5, CKS1B, CKS2, CLCC1, CLDND2, CLEC16A, CLIC4, CLPP, CLPTM1, CLSPN, CLTA, CLTC, CLTCL1, CLUHP3, CMC2, CNEP1R1, CNNM2, CNNM3, CNOT1, CNOT3, CNOT6, CNOT8, CNOT9, CNPY3, COA6,
COG5, COPE, COPS3, COPS4, COPS6, COPS7A, COPZ1, COQ7, COQ8A, CORO1C, COTL1, COX14, COX6B1, COXFA4, CPD, CPEB1, CPEB4, CPNE3, CPOX, CPPED1, CPSF3, CR1L, CREB3L2, CREB3L3, CREB3L4,
CREBRF, CRELD2, CREM, CRNDE, CROT, CRY1, CRY2, CRYZL1, CSAD, CSE1L, CSKMT, CSRNP1, CTDSP2, CTNNB1, CTNNBIP1, CTNS, CTPS1, CTTNBP2NL, CUL1, CUL2, CUL3, CUX1, CXXC5, CYB5A, CYB5B,
CYB5D1, CYB5R5, CYBA, CYCS, CYLD, CYP1A1, CYP20A1, CYP26A1, CYP2R1, CYP51A1, CYSRT1, CYTH2, CYTOR, DALRD3, DAPK3, DAZAP1, DAZAP2, DBI, DBP, DCAF10, DCAF11, DCAF15, DCAF4, DCAF6, DCAF7,
DCAKD, DCBLD2, DCK, DCLRE1B, DCLRE1C, DCP2, DCPH1, DCTN4, DCTPP1, DCUN1D4, DCXR, DDA1, DDAH2, DDIT3, DDOST, DDTL, DDX11, DDX11L1, DDX11L2, DDX11L9, DDX12P, DDX20, DDX39A, DDX49, DDX5,
DDX50, DDX54, DDX55, DDX59, DENND2C, DENND4A, DENR, DERL2, DERL3, DEXI, DGCR6L, DGCR8, DHCR7, DHDDS, DHODH, DHPS, DHTKD1, DHX33, DHX35, DHX38, DHX9, DIAPH3, DICER1, DICER1-AS1, DIP2A,
DISP3, DKKL1, DLGAP5, DLX4, DMAC2, DMWD, DMXL1, DNAAF3, DNAI1, DNAI3, DNAI7, DNAJA2, DNAJB1, DNAJB11, DNAJB12, DNAJB2, DNAJB4, DNAJB5, DNAJC14, DNAJC27, DNAJC27-AS1, DNAJC3, DNAJC30, DNAJC9, DNAJC9-AS1,
DNAL4, DNM2, DNPEP, DOLK, DOLPP1, DPEP2, DPF1, DPF3, DPH2, DPP3, DPP9, DPY19L4, DR1, DRAP1, DRC10, DRC3, DRC9, DROSHA, DSTYK, DTWD1, DUS3L, DUS4L, DUSP1, DUSP10, DUSP2,
DUSP23, DUSP28, DUSP5, DUSP5P1, DUSP7, DXO, DYNLL1, DYNLT1, DYNLT4, DYRK1B, E2F1, E2F3, E2F6, E2F7, E2F8, EARS2, EBP, ECE1, ECI2, EDC4, EDEM3, EDF1, EEF1A1, EEF1AKMT3, EEF1D,
EEF1E1, EEF1E1-BLOC1S5, EEF2KMT, EEFSEC, EEIG2, EFCAB11, EFCAB14, EFCAB6, EFEMP2, EFNB2, EGR1, EHD4, EIF2AK3, EIF2B4, EIF2D, EIF3B, EIF4A1, EIF4A2, EIF5, EIF5A2, ELAC2, ELAVL1, ELAVL3, ELL, ELMO2,
ELOC, ELOVL6, ELP2, ELP4, EMC9, EMD, EMG1, EML2, EMX1, ENO1, ENO1-AS1, ENOPH1, ENSA, ENTPD7, EOLA1, EOLA2, EP400P1, EPB41, EPB41L4A-AS1, EPCIP-AS1, EPM2AIP1, EPOR, EPS15, ERAP1, ERCC2,
ERCC8, ERG28, ERI3, ERICH1, ERN1, ERO1B, ERRFI1, ERV3-1, ERVK13-1, ESCO2, ESPNL, ESRRA, ETF1, ETFB, ETFRF1, ETV1, ETV2, ETV5, EVI5L, EWSR1, EXD1, EXOC1, EXOC4, EXOSC1, EXPH5,
EZH2, EZR, F11R, FAAP24, FABP5P3, FADS1, FAH, FAHD1, FAM117A, FAM138A, FAM138B, FAM138C, FAM138D, FAM138E, FAM138F, FAM156A, FAM161A, FAM174C, FAM185A, FAM204A, FAM20B, FAM219A, FAM221B, FAM227B, FAM3C,
FAM53C, FAM76A, FAM76B, FAM86B1, FAM86B2, FAM86C1P, FAM86C2P, FAM86DP, FAM86EP, FAM86FP, FANCB, FANCF, FANCM, FAR1, FARP2, FARS2, FARSB, FASTKD3, FBH1, FBXL12, FBXL13, FBXL15, FBXL19, FBXL19-AS1, FBXL9P,
FBXO11, FBXO22, FBXO24, FBXO31, FBXO36, FBXO5, FBXO8, FBXW7, FCHO1, FDFT1, FDXR, FECH, FER, FGD6, FGF22, FGFR4, FH, FHIP1B, FHIT, FICD, FIZ1, FKBP14, FKBP3, FKBP8, FLAD1,
FLII, FLJ30679, FLJ36000, FLYWCH1, FLYWCH2, FMNL3, FN3KRP, FNBP4, FNDC11, FNDC3B, FOSB, FOSL1, FOXJ1, FOXJ3, FOXK2, FOXN2, FOXO3, FOXRED1, FOXRED2, FRG1, FRG1BP, FRMD6-AS1, FRYL, FTH1, FTL,
FUS, FUT2BP, FUT8, FYN, FZD7, FZD9, G3BP1, G6PD, GABARAPL2, GADD45B, GALE, GALNS, GALNT18, GALNT4, GAS2L3, GAS5, GATAD2A, GATAD2B, GBA1, GBA1LP, GBF1, GCDH, GCLC, GCSH, GDAP1,
GDI2, GDPD5, GDPGP1, GEMIN5, GEMIN8P4, GET3, GET4, GFPT1, GGA1, GGA2, GGCT, GGN, GGNBP2, GGPS1, GHDC, GID4, GINS2, GINS4, GIPC1, GK, GLCCI1, GLCE, GLI1, GLO1, GLRX5,
GLUL, GMEB2, GMNN, GMPS, GNA12, GNAS-AS1, GNAZ, GNB2, GNG5, GNS, GOLGA2, GOLGA5, GOLGA6A, GOLGA6L1, GOLGA8DP, GOLGA8EP, GOLGA8F, GOLGA8G, GOLGA8IP, GOLM2, GOLPH3L, GOLT1B, GOT1, GP1BB, GPATCH1,
GPBP1L1, GPC2, GPHRA, GPR108, GPR137C, GPR3, GPX4, GRK6, GRM2, GRN, GRPEL1, GRSF1, GSK3B, GSTA4, GTF2E1, GTF2H2, GTF2H2B, GTF2H2C, GTF2H2C_2, GTF2IRD1, GTF2IRD2, GTF2IRD2B, GTF3C5, GTPBP1, GTPBP2,
GTPBP4, GUK1, GUSB, GUSBP15, GUSBP2, GYPA, GYPB, GYPE, GYS1, H1-0, H1-2, H1-4, H2AC11, H2AC12, H2AC13, H2AC14, H2AC15, H2AC17, H2AC18, H2AC19, H2AC20, H2AC21, H2AC25, H2AC4, H2AC6,
H2AC7, H2AC8, H2AX, H2AZ1, H2AZ2, H2BC11, H2BC12, H2BC13, H2BC14, H2BC15, H2BC17, H2BC20P, H2BC21, H2BC26, H2BC4, H2BC5, H2BC7, H2BC8, H2BC9, H3-3B, H3C10, H3C12, H3C14, H3C15, H3C2,
H3C4, H3C7, H4C11, H4C12, H4C14, H4C15, H4C2, H4C3, HABP4, HACL1, HADH, HAGH, HAPSTR1, HAUS4, HAUS8, HBP1, HCFC1R1, HCG25, HCN3, HDAC1, HDAC11, HDAC4, HDAC6, HDGFL2, HDIP1,
HEATR5A, HECA, HECTD3, HEMK1, HEPH, HERC2, HERC2P2, HERC2P3, HERC3, HERPUD1, HES1, HES4, HEXIM1, HEXIM2, HGH1, HGS, HIBADH, HIC2, HINFP, HINT2, HIP1, HIRA, HJURP, HLTF, HMG20B,
HMGA1, HMGB2, HMGCR, HMGCS1, HMGN2, HMGN3, HMMR, HMX3, HNRNPA0, HNRNPA1, HNRNPA1P10, HNRNPA2B1, HNRNPA3, HNRNPAB, HNRNPC, HNRNPD, HNRNPDL, HNRNPF, HNRNPH3, HNRNPK, HNRNPLL, HNRNPR, HNRNPU, HNRNPUL1, HNRNPUL2,
HNRNPUL2-BSCL2, HOMEZ, HOXB9, HOXC13, HPCAL1, HPN, HPS6, HRAS, HRH1, HS3ST3B1, HSCB, HSD11B1L, HSD17B12, HSD17B7, HSD17B7P2, HSF2, HSP90AB1, HSP90B1, HSPA1L, HSPA5, HSPA8, HSPB1, HSPB6, HSPBP1, HSPD1,
HSPE1, HSPE1-MOB4, HSPG2, HTT, HTT-AS, HUS1, HYAL2, HYCC1, HYCC2, HYKK, HYOU1, IARS1, IARS2, IBA57, IBTK, ICE1, ID1, ID2, IDE, IDH3G, IDI1, IER2, IER3, IER5, IER5L,
IFT27, IFT80, IGF2BP1, IGF2BP3, IGFLR1, IGSF8, IL40, IL6ST, ILF2, ILF3, IMMP1L, IMMP2L, IMPA2, INAFM1, INCA1, INCENP, ING1, ING2, INHA, INKA2, INO80C, INPP5A, INPPL1, INSR, INTS10,
INTS14, INTS3, INTS4, INTS6, IP6K1, IPMK, IPPK, IQCH, IQSEC3, IQUB, IRF6, IRX5, ISCA2, ISOC2, IST1, ITFG2, ITGB1BP1, ITSN1, IZUMO4, JMJD6, JOSD1, JPT1, JPT2, JPX, JRKL,
JUND, JUP, KANK3, KANSL1L, KANSL2, KANSL3, KAT5, KAT6A, KAT6B, KAT7, KAT8, KATNB1, KBTBD4, KCNAB2, KCNC3, KCNJ11, KCNJ4, KCNQ1OT1, KCTD2, KCTD20, KCTD21, KCTD5, KCTD7, KCTD9, KDELR1,
KDM1A, KDM3A, KDM4A, KDM4B, KDM5B, KDSR, KEAP1, KHK, KHSRP, KIAA0232, KIAA0319L, KIAA0513, KIAA0586, KIAA0930, KIAA1143, KIF14, KIF15, KIF16B, KIF18B, KIF1B, KIF1C, KIF24, KIF2C, KIZ, KLF10,
KLF13, KLF16, KLF5, KLF6, KLHDC10, KLHDC8B, KLHL17, KLHL25, KLHL26, KLK11, KLK4, KLLN, KMT2A, KMT2C, KMT2E, KMT5A, KMT5C, KNTC1, KPNA2, KPNA4, KPNB1, KRABD5, KYAT3, L3MBTL2, LAGE3,
LAMB2, LAMTOR2, LAMTOR4, LAP3, LAPTM4A, LAS1L, LBR, LCA5, LCMT1, LENG1, LENG9, LGALS1, LGMN, LIG1, LIN37, LIN52, LINC00240, LINC00273, LINC01547, LMAN2, LMAN2L, LMBR1, LMBR1L, LMLN, LMNB1,
LMNTD2, LMO4, LMTK2, LNPEP, LNX2, LOC100129518, LOC100129917, LOC100131564, LOC100131691, LOC100132352, LOC100132356, LOC100132741, LOC100288069, LOC100499194, LOC100506713, LOC100506990, LOC100507217, LOC100507346, LOC100507373, LOC100507377, LOC100507501, LOC100630918, LOC143666, LOC145783, LOC148413,
LOC148709, LOC150776, LOC154761, LOC155060, LOC256880, LOC283922, LOC285074, LOC339874, LOC389247, LOC391322, LOC440600, LOC441242, LOC441666, LOC554206, LOC642236, LOC644656, LOC644961, LOC645513, LOC646626, LOC646938, LOC652276, LOC728613, LOC728743, LOC729506, LOC730101,
LOC93622, LPCAT3, LPIN3, LRATD2, LRCH4, LRIG1, LRP6, LRPPRC, LRRC14, LRRC37A3, LRRC45, LRRC56, LRTOMT, LSM14B, LSM3, LSM4, LSR, LTN1, LUC7L3, LYNX1, LYPD3, LYRM4, LYST, LZIC, MACO1,
MAD2L1BP, MADD, MAEA, MAF1, MAGEA2, MAGEA3, MAGEA6, MAGI3, MAGT1, MALAT1, MAML1, MAML3, MAN2B2, MANF, MAP1LC3B, MAP1LC3B2, MAP2K1, MAP2K3, MAP3K11, MAP3K12, MAP3K14, MAP3K3, MAP4, MAPK1IP1L, MAPK6,
MAPK9, MAPKAPK3, MAPKAPK5, MAPKAPK5-AS1, MARCHF2, MARCHF3, MARCHF8, MAT2A, MATCAP1, MATCAP2, MATR3, MAZ, MBNL1, MBOAT2, MBOAT7, MBTD1, MCCC1, MCEE, MCM10, MCM3, MCM4, MCM5, MCM6, MCM7, MCRIP2,
MCU, MDC1, MDM4, ME2, MEAK7, MECP2, MED19, MED20, MED23, MED24, MED26, MED29, MED30, MEF2D, MEGF9, MEMO1, MEPCE, METRN, METTL1, METTL13, METTL17, METTL21A, METTL23, METTL2B, METTL9,
MEX3B, MEX3C, MFAP3L, MFSD11, MFSD12, MFSD2B, MGAT2, MGAT4B, MGST3, MICALL2, MICOS13, MICU1, MIEF2, MIEN1, MIF, MIIP, MIMS2, MINK1, MIR1282, MIR1292, MIR17, MIR181A2HG, MIR182, MIR18A, MIR1908,
MIR191, MIR1914, MIR19A, MIR19B1, MIR20A, MIR22, MIR22HG, MIR3143, MIR3153, MIR3175, MIR3180-1, MIR3180-2, MIR3180-3, MIR3180-4, MIR3180-5, MIR3188, MIR3190, MIR3191, MIR3193, MIR320A, MIR3648-1, MIR3651, MIR3652, MIR3656, MIR3675,
MIR3687-1, MIR425, MIR4258, MIR4442, MIR4453, MIR4453HG, MIR4479, MIR4485, MIR4651, MIR4687, MIR4707, MIR4784, MIR636, MIR638, MIR639, MIR647, MIR658, MIR663A, MIR9-1, MIR92A1, MIR92B, MIR933, MIS12, MKKS, MLEC,
MLH1, MLLT1, MMAB, MNMIP1, MNT, MNX1, MOB1B, MOB3A, MON1B, MORC2, MORC3, MORF4L2, MORN1, MORN4, MOSPD2, MOSPD3, MPC1, MPC2, MPHOSPH10, MPHOSPH8, MPLKIP, MPND, MPP1, MPRIP, MPV17L2,
MPZL1, MRGBP, MROH1, MROH8, MRPL1, MRPL16, MRPL18, MRPL37, MRPL39, MRPL4, MRPL40, MRPL41, MRPL44, MRPL45, MRPL45P2, MRPL51, MRPL55, MRPS17, MRPS27, MRPS30, MRTFA, MSANTD4, MSH2, MSMO1, MST1,
MSTO1, MSTO2P, MSX1, MTCH1, MTERF2, MTFR1L, MTFR2, MTHFD2, MTHFD2L, MTHFSD, MTMR12, MTMR14, MTMR4, MTOR, MTR, MTRNR2L10, MTRNR2L2, MTRNR2L6, MTRNR2L8, MTRR, MUC1, MUS81, MVD, MVK, MXD1,
MXD4, MYBL2, MYCBP2, MYH10, MYH14, MYH9, MYL12A, MYL12B, MYLIP, MYO18A, MYO9A, MYO9B, MYSM1, MZF1, MZT1, MZT2A, MZT2B, N4BP3, NAA15, NAA38, NAA50, NABP2, NACC1, NAIF1, NAP1L4,
NAPA, NARF, NARS1, NASP, NBR1, NCAPD2, NCAPD3, NCDN, NCOA2, NCOA6, NDST2, NDUFA11, NDUFAF2, NDUFAF3, NDUFAF8, NDUFB10, NDUFB11, NDUFB3, NDUFC1, NDUFS3, NDUFS7, NDUFS8, NEAT1, NECTIN2, NEK10,
NEK2, NEK8, NEMP1, NEU1, NF2, NFATC2IP, NFATC4, NFE2L1, NFE2L2, NFKB2, NFKBIB, NFKBIL1, NFKBIZ, NFYA, NFYB, NFYC, NGDN, NHP2, NIPA2, NIPAL3, NKTR, NLK, NMNAT1, NMT1, NOAZFP,
NOC2L, NOCT, NOL12, NOL6, NOL7, NOL8, NOLC1, NOP56, NOSIP, NOTCH2, NOTCH2NLA, NPC2, NPHP4, NPM3, NQO2, NR1D1, NR2C2, NR2C2AP, NR2F6, NR3C2, NRBP1, NRDC, NRIP3, NRXN2, NSDHL,
NSUN4, NSUN5P1, NSUN5P2, NT5DC2, NT5DC3, NTAN1, NTAQ1, NUBP2, NUCB1, NUCB2, NUCKS1, NUCLEOLIN, NUDC, NUDCD2, NUDT13, NUDT16, NUDT16L2P, NUDT19, NUDT2, NUDT21, NUDT8, NUMA1, NUMB, NUP188, NUP54,
NUP98, NUS1, NUTF2, NXF1, NXT1, OARD1, OAT, OAZ1, OBSL1, OCA2, OCEL1, ODAD1, ODR4, OGA, OGDH, OGFOD1, OGFOD2, OGG1, OIP5-AS1, OLMALINC, ONECUT2, OPA3, ORC2, ORC6, ORMDL2,
OS9, OSBP, OSBPL2, OSBPL3, OSBPL5, OSGIN1, OTUB2, OTUD5, OTUD7B, P2RX6P, P4HB, PABPC1, PABPN1, PACS2, PACSIN2, PADI2, PAF1, PAFAH1B3, PAICS, PAIP2B, PAK4, PAN2, PANK2, PARP3, PARS2,
PASK, PAXBP1, PAXBP1-AS1, PBLD, PBX2, PBX4, PBXIP1, PC, PCDH9, PCF11, PCIF1, PCLAF, PCNA, PCNT, PCNX3, PCOLCE, PCSK4, PCYOX1L, PDCD10, PDCD5, PDE6D, PDE8A, PDHA1, PDIA3, PDIA4,
PDIA6, PDIK1L, PDK2, PDLIM5, PDLIM7, PDP2, PDPR, PDXDC1, PDXDC2P-NPIPB14P, PDXP, PEMT, PER1, PER2, PER3, PET100, PEX1, PEX10, PEX19, PEX3, PGAP2, PGD, PGK1, PGP, PGPEP1L, PGRMC2,
PHB2, PHF1, PHF13, PHF14, PHF20, PHF8, PHKA2, PHPT1, PHRF1, PHTF2, PI4KAP2, PIDD1, PIF1, PIGM, PIGN, PIGU, PIK3R1, PIK3R3, PILRB, PIM1, PIM3, PIMREG, PIN1, PIP4K2B, PIP4P1,
PIP5KL1, PITPNA, PITRM1, PJA2, PJVK, PKD1, PKN2, PKNOX1, PKP4, PLA2G15, PLAG1, PLAGL1, PLCG1, PLCL1, PLD6, PLEKHA8, PLEKHG2, PLEKHH2, PLEKHH3, PLEKHJ1, PLIN3, PLLP, PLPBP, PLS1, PMEL,
PMF1, PMF1-BGLAP, PMM1, PMS2, PMS2P1, PMS2P2, PMS2P4, PMS2P5, PMVK, PNKD, PNMT, PNN, PNPLA1, PNPLA7, PNPLA8, PNPO, PNRC1, PNRC2, POC1A, POC1B, POC1B-GALNT4, POC5, PODNL1, POFUT3, POGLUT2,
POGZ, POLD2, POLDIP3, POLE3, POLE4, POLG, POLM, POLR1A, POLR1D, POLR1E, POLR1G, POLR2A, POLR2I, POLR2J, POLR2J2, POLR2J3, POLR2L, POLR3A, POLR3D, POLR3K, POM121, POMK, POMZP3, POR, POT1,
POTEF, POU3F1, POU3F2, PPARD, PPAT, PPFIA3, PPFIBP1, PPIA, PPIB, PPIH, PPIP5K1, PPM1B, PPM1K, PPOX, PPP1CC, PPP1R13L, PPP1R35, PPP1R3F, PPP1R7, PPP1R9B, PPP2R1A, PPP2R5A, PPP2R5E, PPP3CA, PPP3CA-DT,
PPP4R3A, PPP6R1, PPP6R3, PQBP1, PRADC1, PRDM10, PRDM10-DT, PRDM15, PRDM7, PRDX1, PRDX2, PRELID2, PRELID3A, PRELID3B, PRIMPOL, PRKACA, PRKCB, PRKDC, PRKRA, PRMT1, PROSER3, PRPF31, PRPF40A, PRPF40B, PRPF6,
PRR11, PRR12, PRR13, PRR14, PRR19, PRRG2, PRXL2B, PSAT1, PSD, PSENEN, PSKH1, PSMA3-AS1, PSMA5, PSMB3, PSMC3, PSMC6, PSMD4, PSME2, PSMG1, PSMG4, PSPH, PTBP1, PTCD2, PTCD3, PTEN,
PTK2B, PTMA, PTOV1, PTP4A1, PTP4A2, PTPN1, PTRH1, PTRHD1, PTTG1, PUF60, PUM3, PURG, PUS7, PWP2, PWWP2A, PXMP4, PXT1, PYCR2, PYCR3, QARS, QPCTL, QRICH1, QRSL1, QTGAL, R3HDM1,
RAB11B, RAB28, RAB39A, RAB3A, RAB40B, RAB40C, RAB43, RAB4B, RAB4B-EGLN2, RAB5A, RAB5B, RAB8A, RAB8B, RABEP2, RABL3, RAD23B, RAD51AP2, RAD51B, RAD54L, RAD9B, RAF1, RALB, RALY, RANBP1, RANBP10,
RAP2A, RAP2B, RASA4, RASA4CP, RASIP1, RASSF7, RAVER1, RBBP4, RBBP6, RBFA, RBM10, RBM14, RBM14-RBM4, RBM15, RBM27, RBM28, RBM38, RBM39, RBM4, RBM42, RBM48, RBM8A, RBMXL1, RBPJ, RBX1,
RCAN1, RCCD1, RCL1, RCN2, RCOR1, RCOR3, RCSD1, RECQL, RECQL4, REEP6, RELCH, RELL1, RER1, RERE, REV1, RFC2, RFWD3, RFX1, RFX2, RFX5, RGL2, RGS2, RGS9BP, RHBDD3, RHEB,
RHOBTB3, RHOT1, RHOU, RHPN1, RHPN1-AS1, RILP, RIMBP3, RIMBP3B, RIMBP3C, RIMOC1, RIOK3, RIT1, RITA1, RLN1, RLN2, RMC1, RMDN3, RMI1, RMI2, RMND1, RMND5A, RNASEK, RNASEK-C17orf49, RND1, RNF103-CHMP3,
RNF114, RNF123, RNF13, RNF138, RNF145, RNF181, RNF187, RNF26, RNF31, RNF34, RNF44, RNF5P1, RNF6, RNFT2, RNH1, RNU11, RNU12, RNU4ATAC, ROGDI, RPGR, RPL18A, RPL22, RPL23, RPL23AP53, RPL27,
RPL29, RPL3, RPL35, RPL36AL, RPL37, RPL41, RPL8, RPLP0, RPLP2, RPN2, RPP40, RPS12, RPS15A, RPS17, RPS19, RPS2, RPS20, RPS25, RPS26, RPS6KA5, RPS7, RPS8, RPSA2, RPUSD1, RRAGC,
RRAS, RRBP1, RRM2, RRM2B, RRP9, RSBN1L, RSF1, RSPH1, RSPH3, RSRC2, RTBDN, RTN4, RTN4IP1, RTRAF, RUMY1, RUMY2, RUMY4, RUNDC3A, RUSC2, RUVBL1, RUVBL2, RXYLT1, S100A13, S100A2, S100A4,
S100PBP, SACK1D, SAGE1, SAMD10, SAMD4B, SAMTOR, SAP130, SAP30, SAP30L, SAPCD2, SAR1B, SARNP, SAXO6, SBDS, SBDSP1, SCAF1, SCAF8, SCAI, SCAMP1, SCAMP2, SCAND1, SCAND2P, SCAP, SCARNA13, SCN9A,
SDE2, SDF2L1, SDHAP2, SEC14L5, SEC16A, SEC22A, SEC22C, SEC31A, SEL1L, SELENOI, SELENOW, SEMA4F, SEPT5-GP1BB, SEPTIN9, SERF2-C15ORF63, SERHL, SERHL2, SERPINI1, SERTAD1, SERTAD3, SESN2, SESN3, SETD1A, SETD2, SETD3,
SETD5, SETD6, SETX, SF1, SF3A2, SF3B5, SFPQ, SFXN5, SGMS1, SGO1, SGO2, SH2B3, SH3GL1, SHARPIN, SHB, SHC1, SHKBP1, SHPK, SIGMAR1, SIN3A, SIN3B, SIRT2, SIVA1, SIX5, SKA2,
SKIC8, SKIDA1, SLBP, SLC11A2, SLC12A5, SLC13A4, SLC19A1, SLC1A5, SLC25A16, SLC25A19, SLC25A25, SLC25A28, SLC25A38, SLC25A39, SLC25A42, SLC25A44, SLC25A5, SLC25A5-AS1, SLC25A6, SLC26A2, SLC26A6, SLC27A1, SLC2A4, SLC2A6, SLC2A8,
SLC30A1, SLC35B1, SLC35C1, SLC35E2A, SLC35E2B, SLC38A2, SLC39A1, SLC39A13, SLC39A3, SLC39A6, SLC3A2, SLC41A1, SLC43A2, SLC46A3, SLC66A2, SLC6A9, SLC71A2, SLC7A5P2, SLC8B1, SLC9A1, SLMO2-ATP5E, SLX1A, SLX1A-SULT1A3, SLX1B, SLX1B-SULT1A4,
SLX4IP, SLX9, SMAD2, SMARCB1, SMARCD2, SMC4, SMDT1, SMG1, SMIM10L2A, SMIM14, SMIM24, SMIM7, SMN1, SMN2, SMPD1, SMPD4, SMURF1, SNAI1, SNAI3, SNAPC2, SNAR-A1, SNAR-A10, SNAR-A11, SNAR-A12, SNAR-A13,
SNAR-A14, SNAR-A2, SNAR-A3, SNAR-A4, SNAR-A5, SNAR-A6, SNAR-A7, SNAR-A8, SNAR-A9, SNAR-B1, SNAR-B2, SNAR-C1, SNAR-C2, SNAR-C3, SNAR-C4, SNAR-C5, SNAR-D, SNAR-F, SND1, SNHG1, SNHG10, SNHG29, SNHG4, SNHG5, SNHG6,
SNHG9, SNORA10, SNORA13, SNORA21, SNORA52, SNORA57, SNORA64, SNORA78, SNORA84, SNORD101, SNORD110, SNORD2, SNORD25, SNORD26, SNORD27, SNORD28, SNORD29, SNORD43, SNORD46, SNORD49A, SNORD49B, SNORD50A, SNORD50B, SNORD54, SNORD55,
SNORD59A, SNORD60, SNORD74, SNORD75, SNORD76, SNORD77, SNRNP25, SNRNP48, SNRNP70, SNRPA, SNRPB, SNRPD2, SNRPF, SNUPN, SNX1, SNX11, SNX15, SNX17, SNX32, SNX8, SOAT1, SOCS5, SOD1, SORT1, SOS1,
SP1, SP2, SP3, SP4, SPAG7, SPATA24, SPATA2L, SPATC1L, SPC24, SPC25, SPCS3, SPG21, SPN, SPRED1, SPRED2, SPRING1, SPRYD3, SPSB2, SPSB3, SPTBN4, SPTLC2, SQLE, SQSTM1, SREBF2, SRFBP1,
SRGAP2B, SRM, SRP9, SRPRA, SRRM1, SRSF2, SRSF8, SRSF9, SS18, SSBP1, SSBP2, SSBP3, SSBP4, SSR3, SSR4, SSX1, SSX3, SSX5, SSX6P, ST3GAL2, ST3GAL3, ST3GAL5, STAG3, STAG3L1, STAG3L2,
STAG3L3, STAG3L4, STARD3NL, STARD4, STARD5, STARD7, STARD9, STAT1, STAT2, STAT3, STEAP1, STEAP1B, STIL, STIM1, STIP1, STK11, STK11IP, STK17A, STK35, STK40, STKLD1, STMN3, STMP1, STPG1, STRA13,
STRIP2, STRN, STT3A, STT3B, STX10, STX5, STX6, STXBP5, STYX, SUCLG2, SUCO, SUDS3, SUFU, SUGCT, SUN1, SUN2, SUPT4H1, SURF4, SUSD3, SUZ12, SUZ12P1, SWI5, SWSAP1, SYCE2, SYCE3,
SYF2, SYNGR4, SYNJ1, SYNRG, SYPL1, SYT5, SYT7, SYTL1, SYVN1, SZRD1, TAB3, TACC3, TADA2B, TAF6L, TAF8, TANGO2, TAOK3, TARBP2, TARDBP, TARS1, TARS2, TASOR, TATDN2, TBC1D10B, TBC1D2,
TBC1D22B, TBCB, TBCC, TBCCD1, TBL1X, TBX18, TCAF1, TCAF2, TCERG1, TCF12, TCF15, TCF25, TCF3, TCFL5, TCP1, TCP11L2, TCTN2, TCTN3, TDP1, TDP2, TDRKH, TEAD1, TEAD2, TECPR1, TECR,
TEDC1, TEDC2, TEKT4P2, TEN1, TEN1-CDK3, TENT5B, TENT5C, TEPSIN, TESK2, TESMIN, TET1, TFCP2, TFPT, TGFB1, THAP8, THAP9, THEM4, THOC6, THRAP3, THSD1P1, TICRR, TIGD2, TIGD5, TIMM17A, TIMM17B,
TIMM50, TIMM9, TINF2, TIPE1, TK1, TLCD1, TLE2, TLE3, TLE4, TLE6, TLR5, TM2D2, TM7SF2, TM9SF2, TMBIM6, TMCC2, TMED1, TMED2, TMED7, TMED7-TICAM2, TMEM120A, TMEM121B, TMEM129, TMEM131, TMEM143,
TMEM145, TMEM160, TMEM161A, TMEM170A, TMEM184C, TMEM191A, TMEM191B, TMEM191C, TMEM198, TMEM198B, TMEM205, TMEM208, TMEM217, TMEM222, TMEM256, TMEM256-PLSCR3, TMEM38A, TMEM39B, TMEM41A, TMEM45A, TMEM45B, TMEM50B, TMEM52, TMEM53, TMEM60,
TMEM64, TMEM69, TMEM87B, TMEM8B, TMEM9, TMEM94, TMEM97, TMPO, TMTC4, TMUB2, TMX2, TMX2-CTNND1, TNIK, TNNI3, TNPO3, TNRC6B, TOB1, TOB2, TOM1, TOM1L2, TOMM40, TOMM40L, TOP2A, TOP2B, TOR2A,
TOR4A, TP53, TP53TG1, TP53TG3, TP53TG3B, TP53TG3C, TPCN1, TPD52L2, TPI1P2, TPP2, TPR, TPRA1, TPRG1L, TPRN, TPST1, TPT1, TPTEP1, TRA2A, TRA2B, TRAF2, TRAF4, TRAF7, TRAFD1, TRAPPC14, TRAPPC2L,
TRAPPC4, TRAPPC6A, TRAPPC9, TRIM24, TRIM35, TRIM45, TRIM62, TRIM68, TRIP10, TRIP12, TRMT2A, TRNAU1AP, TROAP, TSACC, TSC1, TSC22D2, TSEN34, TSEN54, TSLIG1, TSLIG3C, TSN, TSNAXIP1, TSPAN15, TSPAN3, TSPAN31,
TSPAN4, TSSC4, TTBK2, TTC13, TTC16, TTC21B, TTC4, TTC41P, TTC9C, TTF2, TTLL11, TTLL5, TTYH3, TUBA1B, TUBA1C, TUBA4A, TUBA4B, TUBB1, TUBB2A, TUBB4B, TUG1, TULP2, TULP3, TUT1, TUT7,
TXNDC16, TXNL4B, TYK2, TYMS, TYMSOS, TYW1, TYW1B, U2AF1, U2AF1L4, UBA6, UBALD2, UBASH3A, UBB, UBC, UBE2A, UBE2B, UBE2D2, UBE2F, UBE2F-SCLY, UBE2G1, UBE2I, UBE2M, UBE2Q1, UBE2Q2P2, UBE2S,
UBE2T, UBFD1, UBL7, UBP1, UBQLN4, UBR5, UBXN10, UCP2, UFD1, UGDH, UGP2, UHRF1, ULK1, ULK4, UNC5A, UNG, UQCC5, UQCC6, UROD, USF3, USP1, USP15, USP16, USP20, USP3,
USP32, USP35, USP37, USP49, USP5, USP6NL, USP9X, USPL1, UTP18, UTP3, UVRAG, UVSSA, UXT, VAMP1, VAMP3, VAMP4, VAPA, VASP, VBP1, VCL, VCP, VCPKMT, VDAC2, VEZT, VIRMA,
VKORC1, VMAC, VPS26A, VPS26B, VPS26C, VPS29, VPS35, VPS37C, VPS37D, VPS45, VPS4B, VPS8, VRK1, VSNL1, VTI1B, VWDE, WAPL, WASF2, WASF3, WASH2P, WASH3P, WASH5P, WASH7P, WASHC2A, WASHC2C,
WBP1, WBP1L, WDCP, WDFY1, WDR12, WDR43, WDR45, WDR6, WDR62, WDR74, WDR81, WDR89, WEE1, WFS1, WHAMM, WIPI1, WNK4, WRAP53, WRN, WWOX, WWP1, XAB2, XBP1, XIAP, XPC,
XPO1, XRCC3, XXYLT1, YARS1, YBX1, YDJC, YES1, YIF1A, YIPF1, YJU2, YJU2B, YPEL1, YPEL2, YPEL5, YTHDF2, YWHAQ, YY1, ZBTB20, ZBTB3, ZBTB35, ZBTB37, ZBTB4, ZBTB40, ZBTB41, ZBTB5,
ZBTB7A, ZBTB7B, ZC3H10, ZC3H6, ZCCHC14, ZCCHC2, ZCCHC24, ZCCHC4, ZCCHC9, ZCWPW1, ZDHHC12, ZDHHC16, ZDHHC24, ZDHHC5, ZDHHC9, ZER1, ZFAND2A, ZFAND3, ZFAND4, ZFAND6, ZFP41, ZFPM1, ZFR2, ZFYVE21, ZFYVE26,
ZHX1, ZHX1-C8orf76, ZKSCAN5, ZMIZ1, ZMYM2, ZMYM3, ZMYM5, ZMYM6, ZMYND8, ZNF100, ZNF101, ZNF107, ZNF124, ZNF133, ZNF138, ZNF140, ZNF143, ZNF174, ZNF184, ZNF195, ZNF239, ZNF250, ZNF253, ZNF267, ZNF273,
ZNF280D, ZNF3, ZNF326, ZNF335, ZNF367, ZNF395, ZNF397, ZNF408, ZNF43, ZNF430, ZNF431, ZNF436, ZNF436-AS1, ZNF440, ZNF441, ZNF443, ZNF449, ZNF451, ZNF467, ZNF486, ZNF487, ZNF493, ZNF500, ZNF519, ZNF521,
ZNF524, ZNF526, ZNF554, ZNF555, ZNF556, ZNF563, ZNF564, ZNF57, ZNF574, ZNF595, ZNF596, ZNF626, ZNF627, ZNF628, ZNF646, ZNF653, ZNF668, ZNF669, ZNF670, ZNF670-ZNF695, ZNF672, ZNF675, ZNF678, ZNF680, ZNF681,
ZNF682, ZNF687, ZNF688, ZNF689, ZNF691, ZNF695, ZNF701, ZNF714, ZNF717, ZNF718, ZNF724, ZNF726, ZNF736, ZNF740, ZNF76, ZNF766, ZNF767P, ZNF77, ZNF771, ZNF774, ZNF775, ZNF784, ZNF785, ZNF789, ZNF799,
ZNF8, ZNF808, ZNF813, ZNF823, ZNF837, ZNF841, ZNF850, ZNF92, ZNG1A, ZNG1B, ZNG1C, ZNG1E, ZNG1F, ZNHIT3, ZNRD2, ZNRF2, ZRANB3, ZSCAN2, ZSCAN20, ZSCAN23, ZSCAN31, ZSCAN32, ZSWIM1, ZSWIM3, ZSWIM4,
ZYX
